Organism: Caenorhabditis elegans
Source: WormEnrichr library GO Biological Process GeneRIF Predicted zscore
Set type: genes predicted for the term from their co-expression with genes already linked to it

Genes (200):
abhd-3.1 aprt-1 arc-1 arrd-18 asg-2 atp-5 bca-1 bca-2 bckd-1A bckd-1B C05C8.1 C09G9.1 C16A3.5 C23G10.2 C25H3.7 C34C12.8 C43E11.9 C46G7.2 C47B2.2 cah-3 cblc-1 cchl-1 cex-2 cisd-3.2 cni-1
coa-4 coa-7 coq-1 coq-2 coq-5 cox-15 cox-18 cps-6 cri-3 cytb-5.2 dap-3 dlst-1 dylt-1 eif-3.F eif-3.K elo-1 enol-1 etfa-1 F09E5.3 F10E7.6 F17C8.8 F25B4.7 F28B3.10 F28B3.6 F28C6.8
F30F8.9 F33H2.6 F38B2.4 F40A3.6 F45E12.5 F45F2.9 F46B6.12 F53F4.16 F54A3.5 F54D5.7 F55A11.6 F58H1.8 famh-136 faxc-2 fbxa-64 fecl-1 gcsh-2 gop-3 got-1.2 got-2.2 gpd-2 gst-26 gst-36 gyg-1 har-1
hint-1 idhg-2 K02D10.1 K05C4.2 K12H4.5 kdp-1 lbp-6 lelo-1 let-754 lpd-5 lpd-8 M04C9.3 marb-1 mbf-1 mboa-2 mce-1 mdh-2 mev-1 mif-2 mmad-1 moma-1 mpc-1 mpc-2 mpdu-1 mrpl-10
mrpl-11 mrpl-13 mrpl-17 mrpl-19 mrpl-21 mrpl-22 mrpl-23 mrpl-24 mrpl-35 mrpl-4 mrpl-41 mrpl-50 mrpl-53 mrpl-54 mrps-12 mrps-14 mrps-18.C mrps-18A mrps-18B mrps-2 mrps-21 mrps-27 mrps-33 natb-1 ndab-2
ndua-12 ndub-3 nduf-6 ndus-8 ndx-3 ndx-7 nfs-1 nhr-138 nuaf-5 nuo-2 nuo-4 oxa-1 pas-1 pas-2 pbs-4 pdhb-1 pdhk-2 pfd-2 pges-2 pgk-1 phb-2 prdx-3 psme-3 pyk-1 pyp-1
R119.3 R144.12 R151.10 R31.2 ran-4 ric-7 rnf-5 sfxn-1.5 sgt-1 sir-2.2 slc-25A10 slc-25A18.1 slc-25A37 sod-2 spig-11 T09A5.5 T10B11.6 taco-1 timm-17B.1 timm-23 tin-13 tomm-40 tpi-1 tsfm-1 ttr-31
txt-19 ubc-13 ucr-1 ucr-11 unc-108 upp-1 vha-1 vha-14 vha-4 vha-9 vpr-1 W04E12.7 wah-1 Y106G6H.8 Y116A8C.27 Y22D7AL.10 Y39A1A.20 Y39B6A.34 Y47G6A.22 Y48E1C.4 Y69A2AR.18 ZK632.9 ZK673.2 ZK809.8 ZK829.7

Set: protein targeting to mitochondrion (GO:0006626)
